brachydactyly-elbow wrist dysplasia syndrome
Homo sapiens, GenCC gene-disease validity submissions

Identifier: MONDO:0008520

Genes (2):
- MACROH2A1 (macroH2A.1 histone): supportive (autosomal dominant, Orphanet) PMID:30711920
- PITX1 (paired like homeodomain 1): limited (autosomal dominant, Labcorp Genetics (formerly Invitae)) PMID:22258522 PMID:23022097; supportive (autosomal dominant, Orphanet) PMID:23022097
